Kinase: MET (MET proto-oncogene, receptor tyrosine kinase)
Organism: Homo sapiens
Source: KEA3, PhosphoSitePlus 2021 library
Content: substrates from PhosphoSitePlus

Substrates (10):
GSK3B, INSR, IRS1, MET, MST1R, PARP1, PBK, PTK2, RHOA, SHC1
